# Slc4a4

Organism: Mus musculus
Source: miEAA, miRTarBase mature

microRNAs (9):
mmu-miR-764-5p, mmu-miR-466k, mmu-miR-1894-3p, mmu-miR-1981-5p, mmu-miR-1971, mmu-miR-153-3p, mmu-miR-466l-5p, mmu-miR-466d-5p, mmu-miR-466i-5p
